# appendiceal neoplasm

Organism: Homo sapiens
Source: Rat Genome Database disease ontology annotations
Evidence codes: IAGP association of genotype and phenotype; IEP expression pattern

Tumors or cancer of the APPENDIX.

Genes annotated directly (2):
- DAXX (death domain associated protein): IAGP PMID:30962504
- NAP1L1 (nucleosome assembly protein 1 like 1): severity, IEP PMID:16794389

Identifier: DOID:11240
Synonyms: appendiceal neoplasms; appendix neoplasm; neoplasm of appendix
Parent terms: is a intestinal benign neoplasm; is a Cecal Neoplasms
